ZNF516
Homo sapiens, miEAA, NPInter mature

microRNAs (15):
- hsa-miR-1827
- hsa-miR-186-3p
- hsa-miR-217-5p
- hsa-miR-2278
- hsa-miR-3065-3p
- hsa-miR-3183
- hsa-miR-34b-3p
- hsa-miR-377-3p
- hsa-miR-4301
- hsa-miR-449c-3p
- hsa-miR-483-3p
- hsa-miR-501-3p
- hsa-miR-556-3p
- hsa-miR-597-5p
- hsa-miR-6807-3p
